Mast cells, Gut
Homo sapiens, singleCellBase

Papers: Single-Cell Genomic Characterization Reveals the Cellular Reprogramming of the Gastric Tumor Microenvironment
Tissue: Gut

Markers, PMID 32060101 (4):
- CPA3 (carboxypeptidase A3)
- MS4A2 (membrane spanning 4-domains A2)
- TPSAB1 (tryptase alpha/beta 1)
- TPSB2 (tryptase beta 2)

Markers, PMID 32060101 (1):
TPSAB1
